Organism: Homo sapiens
Source: Enrichr library Rummagene signatures
Set type: gene sets mined from supplementary tables of open-access papers
Resource: https://rummagene.com/

Labelled up (1086):
CASS4, INHBE, JDP2, TNFRSF10A, SERPING1, UBE2L6, HERPUD1, CD79A, MEFV, RRAD, DIRAS1, HRK, FOXF1, GDF15, NEURL3, DDX60, ITGA2B, STK16, HES2, LILRA2, H2AC19, THAP1, EAF1, CD14, GBP2,
BAG3, APOL4, SGSM1, PDRG1, GTF2H2C_2, CTSK, ZFP82, SMPDL3A, HEXIM1, KLC4, SEMA4C, FOS, LYZ, TDRD7, KCTD2, SERTAD1, ADCY10, FOXC2, CMBL, RINL, OLR1, YJU2B, RNF19B, CHST5, EFCAB8,
NCF1, GPR162, SLC5A5, LILRB1, ARMC5, GALNT15, EIF2AK2, APOL6, ZBTB43, NEK8, SEMA6C, SPATA1, H2AJ, RNF151, ENO3, YJEFN3, LURAP1L, HOXB5, AOC3, APOBEC3G, FOXQ1, NWD1, MOAP1, TRAF1, ST6GAL2,
MBP, TRANK1, SQSTM1, SELENOK, SMG8, PPM1D, ARL4D, KLHDC7B, LRG1, DDIT4, SLC14A2, SPRY2, SPDYE4, OPN3, COL9A3, PLA2G4C, APOBEC3H, POU5F1, PIM1, ZNF493, LILRA4, HES1, ZNF483, ZNF213, AMY1C,
PER1, IFIT1, OTUD6A, TNFRSF10D, SLC43A1, TERF2IP, RNF112, INHBA, SNIP1, JUND, ELMOD3, DLL4, RND3, ANKS4B, ARHGAP25, S100A14, CCDC74B, CHD2, LRIT3, GADD45B, ZSCAN12, MYOM2, GCA, ARID3C, AMY1B,
MBIP, JUNB, GEM, YPEL2, C2CD2L, TRIM72, PCGF6, TICAM1, NXF1, ZNF136, LTA, CBARP, SLFN5, ING1, CFB, ZC3HAV1, HSH2D, BCL6, MAFB, IKZF3, GRM6, UAP1L1, CCL4L2, CNNM2, AMY2A,
MRGBP, KCNE4, CASP1, BAMBI, ZNF768, ARRB2, BEX1, GRM2, KYNU, CNR2, ZNF160, EGR1, CEBPD, SIAH2, KBTBD12, SRSF8, AQP3, TAP1, LILRA1, FAP, MKRN2OS, HAPLN3, HAPLN4, SLC16A6, VSIG1,
ZNF367, NUTM2B, ZCCHC8, SLC39A2, EVPL, PSMB9, BMP7, RIPOR3, ZKSCAN4, TAP2, NR4A2, ZNF708, ATP6V0B, MYH3, HES7, MCIDAS, KCND1, SCARF1, LILRA6, SMIM3, BST1, SPRING1, CMPK2, MFAP5, AOC2,
ZNF585A, NFKBIA, SYP, LY6E, IFITM2, UQCC4, MAFK, PML, GORAB, NCOA7, CDH23, DPF2, USP41P, ZFP37, ZNF397, IFNB1, CCN3, RAET1E, AKAP8L, OVGP1, BBC3, NSMCE3, PELI2, TFAP2E, POLE3,
UNC13D, KRT17, KLRD1, MYLIP, CSRNP1, NDUFC2, PARP6, RHOV, ERN1, PRDM4, C1S, CHMP1B, WDR97, CCDC88B, ARMCX1, NR1D1, HSPA2, SEMA4G, RHBDL1, CHRNA10, MED26, DNAL4, SYVN1, ZNF585B, SOD2,
FLT3LG, CABP4, PCDH11Y, CKB, APOBEC3F, IRF1, TRIB3, TAS2R4, TNFRSF9, RSKR, APOL1, IL24, ATP6V1G1, POU2F2, H1-0, MROH6, HOXB7, CNTFR, MAP7D2, REM2, IFNL1, CLDN1, PRR14, KLF2, CARMIL3,
CD82, RYBP, PLIN1, ANXA2R, B2M, IL12A, FICD, THAP2, PRG2, CACNG5, RNF227, FAM174A, RFX1, ZNF746, LGALS9, AXIN2, SAMHD1, SLC25A34, KCNJ15, ADAM8, TGM2, ULBP3, RARA, CD70, LGALS9C,
NLRC5, DNAJB2, IL6R, IER5L, FMO5, ARHGAP30, RGS14, NR4A3, DMBT1, APOBEC3B, CD83, COLEC11, HYPK, SLC15A3, KMT2B, AIPL1, IL17F, HCLS1, XAF1, CEBPG, SAT2, GBP3, TRIM7, SAT1, ISG20,
VGLL4, HINFP, STAT1, NPFFR1, FRK, FOXA1, TESK2, GLB1L3, LAT, TLR3, DYNLT2, TG, PTPN6, PSPN, ALKBH1, AEBP1, ZFP36L2, EPC1, SIRT6, SELPLG, SP100, TMEM183A, MX1, MANSC1, SLC44A2,
IFI44, GRB7, COLEC12, SNORC, TNXA, PCF11, HDAC10, SDHAF1, TUFT1, IER2, GATA2, LRRC66, ZNF595, A1BG, PLEKHH3, RP9, RASL11A, RNASE4, LSMEM1, DCAF4L1, FOSB, PIWIL2, ZNF333, SALL1, NUPR1,
DMC1, PARP14, KANSL1L, SYNGAP1, ISG15, LILRA3, CYP4V2, ID2, SLC2A14, TAMALIN, CCDC74A, KLF4, RIC3, KLHL32, PRSS27, NUTM2F, MYO1A, IFITM10, ATP6V1B1, IFI44L, GARIN4, CRABP2, AGMAT, DDN, NRG4,
ICAM1, FERMT3, GNB3, CD300LG, GPX2, YRDC, ZC3H10, ZCCHC3, DEDD2, PSTPIP2, GATA6, UNC79, DUSP8, RSRP1, TMEM62, ZBTB8B, CA11, BST2, H1-10, CACNB1, PPP1R3B, PRSS53, VWA7, JAK3, TOB1,
BAAT, DUSP1, PTK6, OSER1, BATF2, CDKL2, LEFTY1, TBCC, STXBP2, APOL2, FZD4, TMEM212, EXD1, MAFG, MXD1, PABIR3, PARD6B, GPRIN3, PIK3AP1, RAET1L, PDGFA, KCNK6, SMOX, IQCN, HAMP,
NFKBIE, OTUD3, HEY1, FLCN, IFNL3, C1R, OIT3, CCDC30, HSPB8, SPACA6, TUSC1, NEU1, MYCLP1, CBX4, ZNF280B, NRBF2, TMEM140, DHX58, NUTM2E, IRAK2, ZNF205, MRPL34, GBP1, OASL, LY6G5B,
SYNPO2, LIPG, CARMIL2, IL1A, VGF, TENT5A, RAB44, MTARC1, FN3K, TRAF4, STAB1, CXCL1, ZFP36, USP18, SLC8A2, NDUFC2-KCTD14, ZNF821, FGF8, RAB3IL1, TMEM86B, DAB2IP, SETD1A, OTUD1, FUT2BP, TGM1,
LAIR1, SIGLEC11, ABCB11, MTSS1, TAC3, MFSD2A, STAT2, PTGER4, LAG3, CDT1, KLC2, FUT1, CRYBB3, GNAL, TMTC1, CNNM4, PNRC1, RAD9A, TMEM81, CREBRF, CASR, TNFRSF10C, CTSS, IL15RA, IFNL2,
IQCC, JMY, HCN3, NEDD9, SDC4, ENKD1, DSG2, DCAF4, VEGFA, SLC2A3, NCF1B, TRIM38, RIPK4, RAPGEFL1, NLRP12, TIGD3, RHPN1, FAM209A, EPHA6, ARL8A, TNXB, GNG2, SLFN14, IFI27, ZNF490,
AKAP17BP, DNAJB1, SREK1IP1, LLGL2, NFKBIL1, WEE1, SLC14A1, SPAG7, RASGRP3, SCN3A, H2AC18, LIME1, SLC12A7, KIF6, LARGE1, CRACR2B, LRRN4CL, ZNF665, PDE4C, HSD17B8, CLDN15, DNAJC27, TMEM265, ZNF732, HBEGF,
CH25H, ULBP2, ICAM5, CCDC81, CMYA5, ATP2A1, LSMEM2, PIM2, ZNF718, ELMO3, MX2, MSX1, CXCL3, CNBD2, DLG4, HELZ2, IRF2BPL, MNDA, MYD88, ACTA1, NFKB2, C3, TOGARAM2, ZCCHC2, SPIB,
DCAF4L2, FES, PHLDA2, HOXB8, VSTM4, PLAU, EID2B, CHAC1, SLC71A1, GRTP1, CHEK2, CHRD, ISYNA1, GNG8, CSF2RA, GADD45A, DLX2, APC2, ZNF25, AMY2B, HEATR9, ZNF8, FRS3, TBX2, OGFR,
LRRN3, PROSER2, IZUMO2, ZNF347, SULT1B1, PIM3, PDE3B, PRKN, PPP1R15A, NMB, NUTM2G, FBXO27, CRTC2, SHFL, HACD4, SLC25A25, FABP3, FBXL14, LGALSL, SERPINB10, TF, BCL2L11, SLC6A4, GCH1, ACOT4,
CDCP1, COL11A2, IER3, CHRNB1, ZNF716, BIRC3, CFAP57, MSANTD1, ASGR1, ZBTB34, RSRC2, APOL3, SETD6, ZNF124, FUT2, IL17RE, SP110, ZNF117, TNF, ANGPTL4, NMI, FRS2, TRIM69, LIN37, RGS2,
IFIH1, CFAP53, FBLL1, CBX8, ARHGAP45, IL20RB, GSTO2, CHST6, SIGLEC10, MAFF, SLC3A2, PDE6A, KCNJ11, SPRY1, TNFRSF10B, WHAMM, ENTPD1, BRSK1, ZNFX1, APOE, GPATCH3, ATCAY, IGIP, OAS2, CPT1B,
THEMIS2, LILRB2, YAF2, KLF11, SLC6A9, PRPH, CCL20, MAS1, PYGM, PLSCR1, CAMK1D, GAL3ST1, NHLH1, IL15, CEBPB, FRAT2, PJVK, ELF3, COX19, ACRBP, ADM, GRHL1, FBXO32, AMH, THAP3,
AVIL, FAM241A, AKAP17A, SLC43A2, FAM241B, HOXA11, SLC7A14, NUTM2D, PTGS2, GCNT3, CDKN2AIP, DOHH, DDIT3, BCL2L15, HOXA5, TRIM58, HOXB3, SLC25A38, KLHL11, ST8SIA4, SNAI1, GFER, VCPKMT, EFNA1, BEX2,
SPOCK2, MKNK2, TRIM21, PEX12, NEUROG2, MORN3, H3-3A, RND1, GABARAPL3, DNAAF1, EHBP1L1, OAS3, CFP, NFKBIZ, TNFAIP6, ZNF726, BRPF1, NAALADL1, BRICD5, STXBP5L, ITGA11, ZGLP1, CIART, ZNF728, WARS1,
DQX1, ETS2, BSCL2, HHEX, ASB11, ZFAND2A, GABARAPL1, FAM43A, SLC1A4, ATF4, ALDH8A1, MTHFD2, WNK4, CCL4, ULBP1, MDK, VAMP2, ITGB1BP2, BNIP1, BEST1, NOCT, STAC2, GNRH1, PTP4A1, RENBP,
RGMA, CXCL16, ZCCHC10, ZNF471, CRX, ZNF90, ZNF454, PDXP, CPEB3, TBR1, KLB, ITGA10, SESN2, ZNF513, NXPH4, KCNA7, BCL7A, ZMYND10, PPP1R27, PIP4P1, RBM18, PELI1, CHDH, OAS1, MARVELD2,
RHEBL1, ATF3, HOXD3, BHLHE41, POU5F1B, AKNA, TTYH2, SAMD14, SERTAD3, PTX3, EFNA2, GPR82, APOBEC3D, CDKN1B, FGFBP3, XBP1, KMT5C, UCP3, SIGLEC16, DTX3L, ZNF600, MAPK8IP2, PSD4, KLHL24, PSMC3IP,
ADAP1, RIT1, PLEKHF1, DUSP15, GRPEL2, SPTY2D1, GTF2H2, KCNAB3, CSF1, NUDT17, PCDHB9, PTPRB, PMAIP1, TINCR, CELF5, VWA5B2, CDK5R1, LGALS3BP, POPDC2, FBLIM1, TNFAIP3, CACNB2, YPEL5, CPNE7, SGK1,
LILRB5, RHOF, MATN4, LDAF1, WNT7B, RIPPLY3, TMEM213, AVPI1, PLEKHA4, PARP9, MSC, SLC17A7, HSPA1A, PCDH11X, PHKG1, CHD5, CCDC154, SPDYA, H2AC25, NCBP2AS2, TEF, SNX16, HFE, BMF, ZNF382,
ZKSCAN3, CEBPA, ZNF670, ARRDC3, IFIT3, IFIT2, SV2B, PCGF2, N4BP2L1, GPNMB, LYPD3, SPACDR, ZC3H12A, SPEF1, PCGF1, AGER, SLC25A33, BDKRB1, B3GALT4, SLC27A3, PLD6, PHF1, IFIT1B, TRIM26, HERC6,
CXCL11, CCL5, NR4A1, LAIR2, TCIRG1, TMEM183BP, IFITM3, KIF27, L1TD1, SACK1E, PER2, NPR2, CNNM1, HOXD9, MMP13, SYNDIG1L, TMEM169, CILP2, NFKBIB, PRRT1, SHMT2, NGFR, PSMB8, IFI27L1, GPD1,
ZBTB49, FSCN3, IFI35, UBA7, FSD2, MAP3K8, CCNO, BNIPL, HOXA7, ETV3, NFIL3, H2BC5, SLC39A4, CCDC116, PIANP, FBXL22, RSAD2, PSMG3, H3-5, PPM1K, IRF9, ADAMTS4, PDIK1L, PNLDC1, MICB,
TCAP, FASTKD3, PYHIN1, CCL4L1, SLC26A5, TSPYL2, DAPP1, SHOX2, SHISA9, USF1, NUAK2, GTF2H2C, MYCL, BTG2, LGALS9B, PSME1, RORA, SAMD9L, CTSZ, RAET1G, PPP1R3F, CCR6, FRRS1L, IFITM1, VASN,
NUTM2A, TLR7, CHRNB2, SOCS1, UPK1B, RCOR2, BCL7B, CDKN2D, DNAJB9, RSPH4A, BRD2, MGAT4A, PHYHD1, LMX1B, REC8, PCDHA4, FAM53C, IFNLR1, ZC3H12D, TSLP, RELB, AMY1A, RCN3, CDK2AP2, DTX3,
FAM209B, POU6F1, SLC26A11, TCEAL9, DBP, PARVB, CD96, SYN1, RIPK2, ASNS, MICA, RRAGC, NCF1C, FHIT, HMOX1, UBAP1L, RNF149, SMIM31, RIGI, ANGPTL2, TPH1, DND1, RASGRP2, PCDHB10, SAP25,
HOXB2, CCDC92B, LGALS4, TSC22D3, SSTR2, IL6, RTN4R, FILIP1, RGS3, ACAN, GPR146, PPP1R10, CXCL10, MISP3, NR2F1, MEX3B, RAB33B, KCNMB1, JAG2, FAM76B, C5AR2, UBE2Q1, ARRDC2, CEL, LAT2,
MARVELD3, GET4, ZNF317, CXCL2, SLC1A3, CWC25, JAG1, VANGL2, RANBP2, PARP10, IFI27L2

Gene set: PMC7725734-mmc1.xlsx-up-regulated lg2FC 1 Padj 0 001-Supplementary Table 1 Lists Of Differentially Expressed Genes R Package DESeq2 With FDR-adjusted P-Value 0 001 And Absolute Value Of Log2 FC 1
Study: PMC7725734
